Organism: Homo sapiens
Source: Enrichr library Rummagene signatures
Set type: gene sets mined from supplementary tables of open-access papers
Resource: https://rummagene.com/

Labelled down (359):
TBX2, ELFN1, TCEAL7, CLDN11, GAB4, NXPH4, KCNK1, SOX8, ECHDC2, ATOH8, GRK5, CPQ, BDKRB2, PITPNC1, ERRFI1, CEMIP, SCN1B, PLCD4, ZNF469, SOCS2, KAZN, RASL10B, FZD7, CKB, GDF5,
GBP2, MEIS3, EPHX1, FOXF1, COL5A2, ALDH5A1, CGREF1, TTYH2, COPZ2, PDGFRA, KSR1, LRRC17, F2RL1, PCDHGA10, ITGBL1, EPB41L3, GPR135, BDKRB1, HMOX1, NR2F1, HAND2, SLC18B1, CEND1, NTN4, DLX1,
CCDC80, GALNT15, COLEC12, CDH6, NPTX1, CSDC2, AKR1C1, SLC12A6, GAB2, PARVB, BAALC, TCF21, SLC16A4, OLFM2, SHROOM2, PRDM8, GMPR, MAN1C1, TRH, TNC, MEST, ALPL, PCDH9, OSGIN1, BMERB1,
SPTBN2, ADGRL2, CXCL3, SLC7A11, KCND1, LAMA5, FOS, COL4A6, CILP2, CXCL2, HCLS1, CRLF1, IGFBP6, FAM107B, PCDHGB6, LMTK3, DGAT2, KITLG, SERPINE2, EREG, AKR1C4, SCUBE3, MALL, NQO1, SHC4,
RBP1, PBX1, SULF2, DLK1, CCDC85A, COL6A3, SEMA6B, LPAR1, HTRA3, SSX2IP, GEM, MEIS3P1, PRRT3, FOSB, SOX4, MFAP4, SVEP1, PLPPR3, GPX7, SAMD11, BST1, CCL2, MGARP, ACTC1, PLPP3,
B3GALNT1, NYNRIN, TMEFF2, DKK1, SCARA3, NEFH, MEIS1, SCG2, ELFN2, SLC1A1, COL5A3, DNAJB4, LRRC15, LTBR, PRRX2, HHIP, PDZRN3, HSPB8, MMP1, CACNA1A, LRRC1, LDB2, CRABP2, EFEMP1, NUDT6,
TNFSF9, NUDT19, PDE7B, PCOLCE2, TMEM132B, PDGFRL, MFAP5, SOBP, TIPE3, ITPR1, CLU, ARSJ, RAMP1, TMEM59L, SMIM10L1, DIRAS1, GAL, TENT5A, NLRP2, SIRT6, LAMA4, COL3A1, NDRG4, PRICKLE1, KRTAP1-1,
ENPP2, MAB21L2, LITAF, ZNF804A, FRRS1L, RBPMS2, BAG2, EBF2, NID2, RDH10, COL12A1, S1PR3, LRRN1, FRZB, CDC42EP5, NPR3, ANXA10, PLAT, NIBAN1, DPYSL3, ATP10A, EPB41L4B, MGAT3, ID2, CHSY3,
PGF, TMEM200B, ADAMTSL4, LIPG, HOXB3, RASSF8, NR4A2, NPW, FERMT1, SLC12A7, ALDH1L2, TNFAIP2, TAFA5, STEAP1B, KRTAP1-3, KRTAP1-5, RASD2, ADGRL1, IGFBP2, GPC6, NPTXR, TFPI, CXCL1, MGST2, KRTAP4-7,
C1S, LMOD1, MEIS3P2, HIP1, NPAS2, MRAS, NFASC, HEPH, CXCL6, IL1R1, CA11, DNER, RASD1, TXNRD1, KRT19, FST, IGFBP3, MAB21L1, DOK5, POSTN, XYLT1, GRIA1, KRTAP4-12, AKR1C2, NEFM,
ACTA2, CA12, PLEKHG4, COL9A2, SH2D4A, TFAP2A, PLPP5, ANGPT1, SLITRK1, PTGS2, DUSP2, P2RX6, PDE4A, KRTAP4-6, TRPV4, ADAM23, PRDM16, TP53I11, TACSTD2, NLRP7, IKZF2, CD70, GALNT14, SULF1, PRKD1,
SERPINF1, TNFRSF11B, SEMA3A, TMEM151A, PIR, FAIM2, JAG2, GNG2, CELF2, LRFN5, GREM2, STEAP1, NUPR1, UNC5B, PCDHA11, WWTR1, FAM171B, P3H2, AKR1C3, NTS, HAS2, NOTCH3, DOCK6, NALCN, RAB27B,
ADAMTS14, PARP12, CGA, SEPTIN5, FLT1, EPOP, GBP1, INPP5F, ST3GAL5, PTGES, MDK, ABI3BP, INSYN1, CBLB, RGS2, TMEM119, ESM1, PTGS1, LXN, PID1, KRTAP1-4, GALNT5, PTX3, DLX2, KCNC4,
GLIS1, KISS1R, MYPN, KRTAP4-11, HHIPL1, KAZALD1, SMAD6, CD24, PRSS12, NMB, SPOCK1, MATN2, P4HA3, EMILIN1, GFRA1, GALNT18, PCDH18, VSTM2L, GBP3, CHI3L1, BCAM, CLMP, PXYLP1, CYTL1, STK32B,
SLC5A3, CIB2, FKBP11, CXCL5, PCDHB16, NPAS1, FGF2, GATA2, EGR1

Gene list: PMC4746611-cr20164x8.xlsx-Late passage-DOWN Regulated-Gene
Study: PMC4746611
